WNT8B (Homo sapiens): relations recorded in MSigDB transcription factor motif sets

WNT8B has its expression controlled by ATF2; ATP12A; CDX2; ESR1; GATA1; HAND1; HNF1A; HSF1; IRF1; JUN; LEF1; LHX3; NFIL3; NKX2-1; NR3C1; PAX4; PCBP1; PGR; POU1F1; POU2F1; PRRX2; REPIN1; RUNX1; SMAD3; STAT1.
WNT8B has its expression controlled by STAT2; VSX1; ZIC1.